InterPro Predicted Protein Domain Annotations
Organism: Homo sapiens
Source: Harmonizome
Protein domains predicted for gene products based on sequence similarity to known domain signatures

Saposin-like type B, 2: AOAH, GNLY, PSAP, PSAPL1, SFTPB
Schlafen family member 13: SLFN13
Interleukin-36 alpha/gamma: IL36A, IL36G
Methylthiotransferase, conserved site: CDK5RAP1, CDKAL1
Outer membrane protein Iml2/Tetratricopeptide repeat protein 39: TTC39A, TTC39B, TTC39C
Transcriptional activator, Zfx / Zfy domain: ZFX, ZFY, ZNF711
72kDa type IV collagenase: MMP2
Centrosomal protein of 85kDa-like: CEP85L
Carbamoyl-phosphate synthase, large subunit: CAD, CPS1
Gonadotropin-releasing hormone: GNRH1, GNRH2
Oxidoreductase, C-terminal: GFOD1
Ribonuclease P/MRP, subunit p29: POP4
Mitochondrial chaperone BCS1: BCS1L
Zinc finger protein 518A: ZNF518A
Thrombospondin, type 3-like repeat: COMP, THBS1, THBS2, THBS3, THBS4
tRNA (1-methyladenosine) methyltransferase catalytic subunit Gcd14: TRMT61A, TRMT61B
Sirtuin, class I: SIRT2, SIRT3
NADH-ubiquinone oxidoreductase 51 kDa subunit, iron-sulphur binding domain: NDUFV1
Translation initiation factor, beta propellor-like domain: EIF2A, EIF3B, WDHD1
RNA polymerase Rpc34: POLR3F
Schiff base-forming aldolase, active site: HOGA1
Small-subunit processome, Utp14: UTP14A, UTP14C
CST complex subunit CTC1: CTC1
Apolipoprotein B100 C-terminal: APOB
N-acetyltransferase B complex, non-catalytic subunit: NAA25
Protein kinase C, eta: PRKCH
Runt-related transcription factor RUNX: RUNX1, RUNX2, RUNX3
Domain of unknown function DUF3528, homeobox protein, eukaryotic: HOXA11, HOXC11, HOXD11
Chitin binding domain: CHIA, CHIT1
tRNA guanosine-2'-O-methyltransferase, TRM11: TRMT11
